Organism: Homo sapiens
Source: miEAA, GO Annotations indirect mature

microRNAs (1):
- hsa-miR-98-5p

microRNA set: polydeoxyribonucleotide kinase activity (GO:0051733)
